Organism: Homo sapiens
Source: Harmonizome dataset HuGE Navigator Gene-Phenotype Associations
Set type: phenotype
Association: gene-phenotype associations by automated GWAS curation
Measurement: genetic association by text-mining

Genes (8):
ABCB1 CEBPA FLT3 IDH1 IDH2 KMT2A NPM1 WT1

Set: Leukemia, Myelomonocytic, Acute
